# cell-cell contact zone

Organism: Xenopus laevis
Source: Gene Ontology annotations
Aspect: cellular component
Evidence codes: ISS sequence or structural similarity

Extended zone of intimate apposition between two cells containing one or more types of intercellular junctions, e.g., the intercalated disk of muscle.

Genes annotated directly (1):
- flcn.S (folliculin S homeolog): colocalizes with, ISS

Further genes annotated to more specific terms (7):
- scn5a.S (sodium channel, voltage gated, type V alpha subunit S homeolog)
- des.S (desmin, gene 1 S homeolog)
- gja1.L (gap junction protein alpha 1 L homeolog)
- ctnnb1.L (catenin beta 1 L homeolog)
- cdh2.L (cadherin 2 L homeolog)
- pkp2.L (plakophilin 2 L homeolog)
- scn5a.L (sodium channel, voltage gated, type V alpha subunit L homeolog)

Identifier: GO:0044291
Synonyms: cell cell contact zone
Parent terms: is a cell-cell junction
Child terms with annotated genes: intercalated disc (7)
